Organism: Homo sapiens
Source: ChEA3 tissue library, colon
Content: genes co-expressed with the factor in samples of this tissue

Co-expressed genes (300):
PRKD2, FBRSL1, REXO1, DENND4B, MBOAT7, ZNF276, TYK2, FBRS, CSK, RNF44, CLASRP, KMT2B, GRK2, PRR14, DGKZ, LRCH4, RARA, NADK, CRTC2, UBXN6, RNPEPL1, RNF31, EML3, ANKRD13D, OTUD5,
TMEM259, MAP3K11, ARHGEF1, TNK2, TMEM86B, MBD6, HDAC10, PNPLA6, ATP13A1, CBFA2T3, CSNK1G2, SIPA1, AGER, FAM229A, ADGRE5, TBC1D10B, XKR8, PRR12, RP4-583P15.15, SAP25, FAM193B, ABHD17A, ARHGAP4, PPP6R1, ZNF865,
ABCA7, ARHGAP45, XPO6, CLCN7, USP21, LPAR2, RP11-206L10.2, SETD1B, VSIR, AKAP17A, CHKB-CPT1B, PGS1, CRTC1, SLC12A9, FLYWCH1, ZDHHC18, RP11-34P13.15, CIC, CAMTA2, PLA2G4B, WBP2, PITPNM1, RIN3, HEXD, ATG16L2,
RASAL3, MIB2, VAMP2, PPP6R2, CDKN2D, RP4-669L17.8, FZR1, TMC6, TLE5, WDTC1, SOWAHD, EFHD2, ZNF467, COTL1, CYBC1, RGL2, R3HDM4, FLOT2, RNF166, FMNL1, STIMATE-MUSTN1, SEMA4D, HLA-C, SELENOO, ABTB1,
USF2, LTB4R, STK10, MAP2K7, MOB3A, VPS9D1, MAU2, CARMIL2, PHF1, BICRA, SUN2, STX10, CAPN10, CCM2, SF1, MRTFA, HLA-A, NBEAL2, CORO7, ARRDC2, DEF6, RBM38, BTBD2, CNOT3, RASGRP2,
LDLRAP1, RP11-2C24.9, KLF16, STARD3, ADAM8, TAFAZZIN, MYO9B, OGFR, ZFTRAF1, ZNF335, AP5Z1, TBC1D10C, GSK3A, CSNK1D, PLCB2, PIK3CD, RHOT2, TUBGCP6, GMEB2, RP11-1094M14.8, ORAI1, ANAPC2, KCNAB2, YPEL3, USP20,
CCDC154, PPM1M, LMF2, ALDH16A1, FGD3, IRF5, RP11-330H6.5, PCP2, NCF1B, UNC93B1, PLCH2, AP5B1, LLNLF-173C4.1, TAF1C, SEPTIN9, RAB24, TCAP, RXRA, MARCHF9, ARAP1, MICAL1, ZNF592, FAM157A, AMDHD2, VAV1,
ITGAM, ICAM3, SSBP4, C11orf21, PTOV1, GPSM3, CCDC88B, S1PR4, RELB, ITGAL, CORO1A, HLA-E, PACS1, RP11-274B21.3, SH2B2, CDC42SE1, TTC31, TBKBP1, ACAP1, GLT1D1, OSCAR, LINGO3, ARPC1B, MYO1F, CXorf65,
TSC22D4, FRAT1, ULK1, AMPD2, PARP10, IQSEC1, RXRB, ARRB2, FGR, DCAF15, GNB2, SNRNP70, LLNLF-173C4.2, RP11-229P13.27, SLC44A2, GZMM, MSL1, TSPAN32, GRK6, MAP2K3, FCHO1, EVL, MGRN1, HSH2D, NPRL3,
PSTPIP1, ARHGAP30, AGAP2, MAST3, NCF1C, TCF7, ARHGAP9, HLA-B, CLK2, RGL4, AKNA, CTD-2545M3.6, RAF1, FITM1, DHX34, SEC31B, ZMIZ2, BAG6, SHKBP1, STK11, GPR27, CRIP3, GSDMD, PNKP, CD37,
TGFB1, NFAM1, ARHGAP27, RP11-430K21.2, PBX2, KLF2, FUT7, UPF1, RIPOR2, MXD4, RELT, JAK3, RASSF1, APBB1IP, DMTN, IRF3, EEIG1, TRBV7-9, ATG4B, MAP4K2, FOLR3, GIMAP1-GIMAP5, RGS19, TRBC2, GIGYF1,
TRBC1, C19orf38, TBC1D25, SLC25A37, MNDA, ZNF76, CCND3, ARMH1, ATXN2L, SIN3B, PREX1, RGS14, DENND1C, PRKACA, CTDNEP1, FES, SLC9A8, SELL, P2RY8, TFEB, CNN2, NPEPL1, NRGN, CYTH4, IL11RA

Transcription factor: RFX1 (regulatory factor X1)
